# positive regulation of collagen biosynthetic process (GO:0032967)

Organism: Gallus gallus
Source: miEAA, GO Annotations indirect mature

microRNAs (1):
- gga-miR-221-3p
